Organism: Sus scrofa
Source: Gene Ontology annotations
Aspect: biological process
Evidence codes: IBA biological aspect of ancestor

Genes annotated directly (1):
- SCG3 (secretogranin III): involved in, IBA

Further genes annotated to more specific terms (1):
- SRGN (serglycin)

GO term: protein localization to secretory granule
A process in which a protein is transported to, or maintained in, a location within a secretory granule.
Identifier: GO:0033366
Synonyms: protein localisation in secretory granule; protein localization in secretory granule
Parent terms: is a protein localization to organelle
Child terms with annotated genes: protein localization to mast cell secretory granule (1); protein localization to T cell secretory granule (1)
